Organism: Homo sapiens
Source: GTRD 20.06
Method: at least one ChIP-seq meta-cluster of the factor in the promoter, -1000 to +100 bp from the transcription start site

Bound genes (112):
- AC008760.2
- AC135012.2
- AL034428.1
- AL133467.2
- ALG10B (ALG10 alpha-1,2-glucosyltransferase B)
- ALKBH3 (alkB homolog 3, alpha-ketoglutarate dependent dioxygenase)
- ARL14EP (ARF like GTPase 14 effector protein)
- AURKC (aurora kinase C)
- CCZ1P1 (CCZ1 pseudogene 1)
- CDKL3 (cyclin dependent kinase like 3)
- COL20A1 (collagen type XX alpha 1 chain)
- COX16 (cytochrome c oxidase assembly factor COX16)
- DCAF4L2 (DDB1 and CUL4 associated factor 4 like 2)
- DCTN3 (dynactin subunit 3)
- DCUN1D5 (defective in cullin neddylation 1 domain containing 5)
- EIF3F (eukaryotic translation initiation factor 3 subunit F)
- ENSG00000224063
- ENSG00000228933
- ENSG00000229703
- ENSG00000233352
- ENSG00000237268
- ENSG00000246250
- ENSG00000256209
- ENSG00000267173
- ENSG00000267265
- ENSG00000269026
- ENSG00000269110
- ENSG00000269546
- ENSG00000283108
- ENSG00000283352
- FAM218A (family with sequence similarity 218 member A)
- FMO4 (flavin containing dimethylaniline monoxygenase 4)
- FRMD1 (FERM domain containing 1)
- GALNT8 (polypeptide N-acetylgalactosaminyltransferase 8)
- GFI1B (growth factor independent 1B transcriptional repressor)
- GPATCH2 (G-patch domain containing 2)
- GUSBP1 (GUSB pseudogene 1)
- HDDC2 (HD domain containing 2)
- IFTAP (intraflagellar transport associated protein)
- IMPACT (impact RWD domain protein)
- JRK (Jrk helix-turn-helix protein)
- LAS1L (LAS1 like ribosome biogenesis factor)
- LINC00665 (long independently transcribed non-coding RNA 665)
- LINC00680 (long independently transcribed non-coding RNA 680)
- LINC01164 (long independently transcribed non-coding RNA 1164)
- LINC01535 (long independently transcribed non-coding RNA 1535)
- LINC01756 (long independently transcribed non-coding RNA 1756)
- LMTK3 (lemur tail kinase 3)
- LOC124900192 (uncharacterized LOC124900192)
- LRIF1 (ligand dependent nuclear receptor interacting factor 1)
- LRRC28 (leucine rich repeat containing 28)
- LRRC4C (leucine rich repeat containing 4C)
- LZTFL1 (leucine zipper transcription factor like 1)
- MAGEB2 (MAGE family member B2)
- MIR4530 (microRNA 4530)
- MIR7-3 (microRNA 7-3)
- MIR7-3HG (MIR7-3 host gene)
- MSANTD4 (Myb/SANT DNA binding domain containing 4 with coiled-coils)
- NPPB (natriuretic peptide B)
- NXT2 (nuclear transport factor 2 like export factor 2)
- OCA2 (OCA2 melanosomal transmembrane protein)
- OTOA (otoancorin)
- PAIP2B (poly(A) binding protein interacting protein 2B)
- PIGG (phosphatidylinositol glycan anchor biosynthesis class G (EMM blood group))
- PIK3C3 (phosphatidylinositol 3-kinase catalytic subunit type 3)
- PMS2CL (PMS2 C-terminal like (pseudogene))
- PNPLA4 (patatin like domain 4, phospholipase and triacylglycerol lipase)
- PSCA (prostate stem cell antigen)
- PXMP4 (peroxisomal membrane protein 4)
- RAB39A (RAB39A, member RAS oncogene family)
- RIMBP2 (RIMS binding protein 2)
- RIMBP3 (RIMS binding protein 3)
- RPF1 (ribosome production factor 1 homolog)
- SERPINB5 (serpin family B member 5)
- SERPINE2 (serpin family E member 2)
- SLC35F2 (solute carrier family 35 member F2)
- SLC67A2 (solute carrier family 67 member 2)
- SNRPB2 (small nuclear ribonucleoprotein polypeptide B2)
- SPATA17 (spermatogenesis associated 17)
- TPRKB (TP53RK binding protein)
- TRIM24 (tripartite motif containing 24)
- TTC23 (tetratricopeptide repeat domain 23)
- VANGL1 (VANGL planar cell polarity protein 1)
- YJU2 (YJU2 splicing factor homolog)
- ZIM2-AS1 (ZIM2 antisense RNA 1)
- ZNF138 (zinc finger protein 138)
- ZNF226 (zinc finger protein 226)
- ZNF227 (zinc finger protein 227)
- ZNF268 (zinc finger protein 268)
- ZNF274 (zinc finger protein 274)
- ZNF285 (zinc finger protein 285)
- ZNF304 (zinc finger protein 304)
- ZNF35 (zinc finger protein 35)
- ZNF493 (zinc finger protein 493)
- ZNF502 (zinc finger protein 502)
- ZNF528 (zinc finger protein 528)
- ZNF528-AS1 (ZNF528 antisense RNA 1)
- ZNF530 (zinc finger protein 530)
- ZNF551 (zinc finger protein 551)
- ZNF555 (zinc finger protein 555)
- ZNF561 (zinc finger protein 561)
- ZNF561-AS1 (ZNF561 antisense RNA 1)
- ZNF578 (zinc finger protein 578)
- ZNF586 (zinc finger protein 586)
- ZNF626 (zinc finger protein 626)
- ZNF671 (zinc finger protein 671)
- ZNF695 (zinc finger protein 695)
- ZNF721 (zinc finger protein 721)
- ZNF728 (zinc finger protein 728)
- ZNF738 (zinc finger protein 738)
- ZNF805 (zinc finger protein 805)
- ZNF875 (zinc finger protein 875)

Factor: TRIP13 (thyroid hormone receptor interactor 13)
